Organism: Mus musculus
Source: Gene Ontology annotations
Aspect: biological process
Further genes annotated only to more specific terms: 728
Evidence codes: IDA direct assay; IEA electronic annotation; IGI genetic interaction; IMP mutant phenotype; ISO sequence orthology

Genes annotated directly (9):
- Prpf18 (pre-mRNA processing factor 18): involved in, ISO
- Ednrb (endothelin receptor type B): involved in, IEA; ISO
- Gba1 (glucosylceramidase beta 1): acts upstream of or within, IMP (has input Snca; occurs in nigrostriatal tract; occurs in neuronal cell body) PMID:24388731
- Pirb (paired Ig-like receptor B): involved in, IGI with ComplexPortal:CPX-1134 (occurs in cerebral cortex neuron; has input Dlg4; causally upstream of maintenance of synapse structure) PMID:24052308
- Apoe (apolipoprotein E): involved in, IEA; ISO
- Prkca (protein kinase C, alpha): involved in, IEA
- Edn1 (endothelin 1): involved in, IEA; ISO
- Ldlr (low density lipoprotein receptor): involved in, IDA (occurs in neuron; has input Lrp1) PMID:22383525
- Axin1 (axin 1): acts upstream of or within, IDA PMID:10330403

GO term: negative regulation of protein metabolic process
Any process that stops, prevents, or reduces the frequency, rate or extent of chemical reactions and pathways involving a protein.
Identifier: GO:0051248
Synonyms: down regulation of cellular protein metabolic process; down regulation of protein metabolic process; down-regulation of cellular protein metabolic process; down-regulation of protein metabolic process; downregulation of cellular protein metabolic process; downregulation of protein metabolic process
Parent terms: is a negative regulation of macromolecule metabolic process; is a regulation of protein metabolic process
Regulates: negatively regulates protein metabolic process
Child terms with annotated genes: negative regulation of translation (180); negative regulation of protein modification process (325); negative regulation of granulocyte macrophage colony-stimulating factor production (1); negative regulation of hepatocyte growth factor production (1); negative regulation of protein catabolic process (151); negative regulation of proteolysis (87); negative regulation of hemoglobin biosynthetic process (1); negative regulation of lipoprotein metabolic process (4); negative regulation of amyloid precursor protein catabolic process (25); negative regulation of glycoprotein metabolic process (19); negative regulation of protein maturation (23); negative regulation of amyloid fibril formation (12)
